# platelet-derived growth factor receptor-beta signaling pathway

Organism: Mus musculus
Source: Gene Ontology annotations
Aspect: biological process
Evidence codes: IBA biological aspect of ancestor; IEA electronic annotation; IMP mutant phenotype; ISO sequence orthology

The series of molecular signals initiated by the binding of a ligand to a beta-type platelet-derived growth factor receptor (PDGFbeta) on the surface of a signal-receiving cell, and ending with the regulation of a downstream cellular process, e.g. transcription.

Genes annotated directly (5):
- Abl1 (Abl proto-oncogene 1, non-receptor tyrosine kinase): involved in, IEA; ISO
- Pdgfrb (platelet derived growth factor receptor, beta polypeptide): involved in, IEA; ISO
- Lox (lysyl oxidase): acts upstream of or within, IMP PMID:18586678; ISO PMID:18586678 | involved in, IBA
- Ptpn1 (protein tyrosine phosphatase, non-receptor type 1): involved in, IMP PMID:14966296; IEA; ISO
- Clasp2 (CLIP associating protein 2): involved in, ISO

Further genes annotated to more specific terms (2):
Pdgfa Pdgfb

Identifier: GO:0035791
Synonyms: betaPDGF receptor signaling pathway; PDGF receptor-beta signaling pathway; PDGFR-beta signaling pathway; platelet-derived growth factor receptor-beta signalling pathway
Parent terms: is a platelet-derived growth factor receptor signaling pathway
Child terms with annotated genes: regulation of metanephric mesenchymal cell migration by platelet-derived growth factor receptor-beta signaling pathway (3)
